# neutral L-amino acid transmembrane transporter activity

Organism: Homo sapiens
Source: Gene Ontology annotations
Aspect: molecular function
Evidence codes: IBA biological aspect of ancestor; IDA direct assay; IEA electronic annotation; IGI genetic interaction; IMP mutant phenotype; ISS sequence or structural similarity; NAS non-traceable author statement; TAS traceable author statement

Enables the transfer of neutral L-amino acids from one side of a membrane to the other. Neutral amino acids have side chains with no charge at pH 7.3.

Genes annotated directly (13):
- SLC1A4 (solute carrier family 1 member 4): enables, IEA
- SLC1A5 (solute carrier family 1 member 5): enables, TAS PMID:10051606; IBA
- SLC36A1 (solute carrier family 36 member 1): enables, IEA
- SLC38A1 (solute carrier family 38 member 1): enables, NAS PMID:10891391
- SLC38A2 (solute carrier family 38 member 2): enables, IEA
- SLC3A2 (solute carrier family 3 member 2): enables, IGI with SLC7A5 (occurs in retinal pigment epithelial cell; has target start location external side of plasma membrane; has target end location cytoplasmic side of plasma membrane; has input leucine; part of L-leucine import across plasma membrane) PMID:17197568
- SLC43A1 (solute carrier family 43 member 1): enables, IDA PMID:12930836; IDA (has input D-leucine zwitterion; has input L-methionine) PMID:12930836; IDA (has input L-phenylalanine zwitterion) PMID:12930836; IBA; 1 more
- SLC6A19 (solute carrier family 6 member 19): enables, IDA PMID:18424768; IBA; IEA
- SLC6A20 (solute carrier family 6 member 20): enables, IMP (has input proline; has target start location external side of plasma membrane; has target end location cytoplasmic side of plasma membrane; part of proline import across plasma membrane) PMID:19033659; ISS (has input proline; has target start location external side of plasma membrane; has target end location cytoplasmic side of plasma membrane; part of proline import across plasma membrane)
- SLC7A10 (solute carrier family 7 member 10): enables, IDA PMID:10863037; IBA; IEA
- SLC7A5 (solute carrier family 7 member 5): enables, IMP (occurs in retinal pigment epithelial cell; has target start location external side of plasma membrane; has target end location cytoplasmic side of plasma membrane; has input leucine; part of L-leucine import across plasma membrane) PMID:17197568; IMP (has target start location external side of plasma membrane; has target end location cytoplasmic side of plasma membrane; occurs in trophoblast cell; has input leucine; occurs in placenta) PMID:26050671; IDA (has target start location external side of plasma membrane; has target end location cytoplasmic side of plasma membrane; part of L-leucine import across plasma membrane; has input leucine) PMID:26305885; IBA
- SLC7A8 (solute carrier family 7 member 8): enables, TAS PMID:10391915; IDA PMID:11847106; IMP (has target start location external side of plasma membrane; has target end location cytoplasmic side of plasma membrane; occurs in trophoblast cell; has input leucine; occurs in placenta) PMID:26050671; IDA (has target start location external side of plasma membrane; has target end location cytoplasmic side of plasma membrane; part of L-leucine import across plasma membrane; has input leucine) PMID:26305885; 3 more
- SLC7A9 (solute carrier family 7 member 9): enables, IMP PMID:16609684; IBA

Genes annotated directly: enables, IBA (5):
SLC1A7, SLC1A2, SLC43A2, SLC1A3, SLC1A6

Complexes and other annotated entities (6):
- ASC1-4F2 heteromeric amino acid transporter complex: enables, NAS PMID:10734121
- B(0)AT1-ACE2 heteromeric amino acid transporter complex: enables, IDA PMID:18424768
- LAT1-4F2 heteromeric amino acid transporter complex: enables, IDA PMID:30867591
- LAT2-4F2 heteromeric amino acid transporter complex: enables, IDA PMID:33758168
- SLC7A7 (solute carrier family 7 member 7): enables, IDA PMID:9878049
- Y+LAT2-4F2 heteromeric amino acid transporter complex: enables, IDA PMID:10903140

Further genes annotated to more specific terms (24):
- MFSD12 (major facilitator superfamily domain containing 12)
- SFXN1 (sideroflexin 1)
- SLC1A1 (solute carrier family 1 member 1)
- SLC25A12 (solute carrier family 25 member 12)
- SLC25A13 (solute carrier family 25 member 13)
- SLC25A38 (solute carrier family 25 member 38)
- SLC32A1 (solute carrier family 32 member 1)
- SLC36A2 (solute carrier family 36 member 2)
- SLC36A3 (solute carrier family 36 member 3)
- SLC36A4 (solute carrier family 36 member 4)
- SLC38A3 (solute carrier family 38 member 3)
- SLC38A4 (solute carrier family 38 member 4)
- SLC38A5 (solute carrier family 38 member 5)
- SLC38A6 (solute carrier family 38 member 6)
- SLC38A7 (solute carrier family 38 member 7)
- SLC38A9 (solute carrier family 38 member 9)
- SLC6A14 (solute carrier family 6 member 14)
- SLC6A15 (solute carrier family 6 member 15)
- SLC6A17 (solute carrier family 6 member 17)
- SLC6A5 (solute carrier family 6 member 5)
- SLC6A6 (solute carrier family 6 member 6)
- SLC6A7 (solute carrier family 6 member 7)
- SLC6A9 (solute carrier family 6 member 9)
- SLC7A4 (solute carrier family 7 member 4)

Identifier: GO:0015175
Synonyms: neutral amino acid transmembrane transporter activity
Parent terms: is a amino acid transmembrane transporter activity
Child terms with annotated genes: 3-sulfino-L-alanine: proton, glutamate antiporter activity (2); beta-alanine transmembrane transporter activity (2); neutral L-amino acid:sodium symporter activity (10); L-valine transmembrane transporter activity (1); L-asparagine transmembrane transporter activity (8); L-glutamine transmembrane transporter activity (8); glycine transmembrane transporter activity (15); L-isoleucine transmembrane transporter activity (3); L-leucine transmembrane transporter activity (7); L-proline transmembrane transporter activity (7); L-threonine transmembrane transporter activity (1); alanine transmembrane transporter activity (19); L-cysteine transmembrane transporter activity (3); broad specificity neutral L-amino acid:basic L-amino acid antiporter activity (1)
